Organism: Homo sapiens
Source: DISEASES (Jensen lab), knowledge channel; confidence from 1 to 5

Genes annotated directly (1):
- ATP2C1 (ATPase secretory pathway Ca2+ transporting 1): confidence 5, MedlinePlus

Term: ICD10:Q828
